Organism: Homo sapiens
Source: Probes & Drugs

Targets (28):
- JAK3 (Janus kinase 3): biochemical pActivity 4.6
- BTK (Bruton tyrosine kinase): biochemical pActivity 4.6
- TEK (TEK receptor tyrosine kinase): inhibitor; biochemical pActivity 7.52; cellular pActivity 7.21
- KDR (kinase insert domain receptor): biochemical pActivity 5.11
- NTRK1 (neurotrophic receptor tyrosine kinase 1): biochemical pActivity 5.08
- RET (ret proto-oncogene): biochemical pActivity 5.08
- CSF1R (colony stimulating factor 1 receptor): biochemical pActivity 4.6
- CDK5 (cyclin dependent kinase 5): biochemical pActivity 4.0
- MAPK10 (mitogen-activated protein kinase 10): biochemical pActivity 4.4
- LYN (LYN proto-oncogene, Src family tyrosine kinase): biochemical pActivity 5.31
- EGFR (epidermal growth factor receptor): biochemical pActivity 4.6
- SRC (SRC proto-oncogene, non-receptor tyrosine kinase): biochemical pActivity 5.24
- CSK (C-terminal Src kinase): biochemical pActivity 4.6
- AURKA (aurora kinase A): biochemical pActivity 4.6
- AKT1 (AKT serine/threonine kinase 1): biochemical pActivity 4.0
- ITK (IL2 inducible T cell kinase): biochemical pActivity 4.6
- LCK (LCK proto-oncogene, Src family tyrosine kinase): biochemical pActivity 5.96
- MAPK14 (mitogen-activated protein kinase 14): biochemical pActivity 5.43
- ZAP70 (zeta chain of T cell receptor associated protein kinase 70): biochemical pActivity 4.6
- INSR (insulin receptor): biochemical pActivity 5.38
- EPHB4 (EPH receptor B4): biochemical pActivity 5.08
- MET (MET proto-oncogene, receptor tyrosine kinase): biochemical pActivity 4.6
- FES (FES proto-oncogene, tyrosine kinase): biochemical pActivity 4.6
- PDGFRB (platelet derived growth factor receptor beta): biochemical pActivity 5.71
- FGR (FGR proto-oncogene, Src family tyrosine kinase): biochemical pActivity 5.08
- IGF1R (insulin like growth factor 1 receptor): biochemical pActivity 6.03
- SYK (spleen associated tyrosine kinase): biochemical pActivity 4.6
- ABL1 (ABL proto-oncogene 1, non-receptor tyrosine kinase): biochemical pActivity 5.89

Compound: CHEMBL373882
